Factor: DLX5 (distal-less homeobox 5)
Species: Homo sapiens
Database: ChIP-Atlas target genes
Method: ChIP-seq peaks within 5 kb of the transcription start site, averaged over public experiments; at most 1,000 genes are listed

Genes ranked by mean peak score (1000):
WDR74, ARHGAP5, TMEM107, CCDC200, GHR, POLDIP3, PYROXD1, SIRT4, OR2B11, PHLDB2, TRIM9, UGCG, LNX1, C6orf163, CCDC80, LY6E, RHBDD2, HNF4G, KRTAP2-1, MRAP2, SLC7A6, HES1, CITED2, TREML1, CASP4,
IL6R, UBE2J1, GSTA4, ZNF853, SUV39H2, IFNL4, PTPN6, C12orf57, MRPL38, PLA2G4D, CMKLR2, GART, AMD1, SLC7A9, PSG5, TMTC2, FRY, TTC39C, SEMA6A, KRTAP3-1, OR6C74, MYLK3, LRP2, WWP1, NFYB,
HECTD1, KRABD2, RAB17, ARHGAP21, CGA, NKIRAS1, RABGAP1L, ZBED1, DHRSX, BRD4, PDS5B, SOS2, UBE2E3, PEF1, EPN2, CSGALNACT1, CAV2, UBE3D, PSG9, DOP1A, TSHB, C1orf105, NR1D2, H4C3, H1-6,
RGL1, SASH1, PPP1R42, SIRAL2, ANO3, PTK2, CDK19, TUSC1, CHRNA10, FOXJ3, CLDN16, AVPR1A, ATP2C1, HEXB, EMC2, DLG2, PGCKA1, SNTG1, ELMO3, DUSP14, CELA1, AOPEP, MGARP, RASA2, ID3,
WIPF1, CORO2A, CRISPLD2, TMEM156, KLHL2, STK17A, ZDHHC1, SYNPO2L, ARHGEF18, PAK2, H1-2, BAIAP2, RTN4IP1, QRSL1, H4C15, H4C14, LSM14A, PKD2L1, IKZF3, E2F4, DNAJB4, PXMP4, HRH4, NKX2-3, YTHDF1,
MACC1, MBNL1, C1QTNF6, SLC44A1, SMIM14, PLEC, IL22RA2, LIMS1, CHST3, PANK1, ANKRD10, RBL2, PSG6, TGFB3, PRDX1, IFT43, ASCC3, SLC29A1, NPIPB8, RFLNA, GEMIN2, FLT4, ADAM22, ZNF83, ERGIC1,
GEMIN6, ZNF19, SESTD1, TUBA1C, MC2R, ATXN1, RPF1, ABLIM1, CCNL1, ADHFE1, NAGK, NCOA4, RABGGTB, NDST1, PABIR1, APBA1, GRAMD2A, FAM110B, TUFT1, NOS2, SLC18A1, STARD13, LIMS4, LIMS3, LIPK,
CDH1, JAM3, H2BC4, H2AC6, ALKBH3, ZNF622, SLC15A2, CFLAR, BNC2, POT1, PSG2, OR4Q3, KLHL5, CFAP69, TPM4, CSRNP1, SLC30A7, EXTL2, ALLC, AEBP2, PSG3, CANT1, CCDC141, CNOT8, SETD3,
TMEM9, MMP2, ATF3, FAT2, GPR37L1, CSHL1, CKS1B, VEPH1, DGKD, SMAD4, TRIM34, CDCA7L, SYBU, PKIB, ZNF445, MARVELD3, ETFDH, C4orf46, KCTD7, SVOP, PCCB, ABCA4, CCDC81, GSK3B, ZBTB2,
AIF1L, EHF, SCAND3, PPIA, MIGA1, ADGRG3, PRKRIP1, FLAD1, SLC12A3, ITLN1, PTGR1, SERPINB2, GRAMD2B, SLCO2A1, MBOAT2, AKAP14, FADS2, FADS1, CDH5, BLOC1S5, ACER2, LIFR, NECTIN4, RPL8, DMC1,
TCEAL4, SLC16A7, ERC1, PSG11, LOC388282, KIFC3, SLC25A13, CCN2, WDR93, PEX11A, ASAH1, PID1, SAA1, ZBTB4, WWC2, MPP1, G3BP2, GLG1, OR14K1, CLDN10, VWC2, GNLY, ERRFI1, DKK1, SLC5A10,
DRC11, NRP2, SLC35G6, POLR2A, ATP13A2, PLAAT5, LOX, GGCT, SCARA3, MREG, BAZ1B, SEPTIN9, MUC21, TTI2, ESPNL, GADD45G, CAV1, ZNF860, SCRIB, OSBPL10, ARPC5, COMT, CLDN8, ASAP1, F3,
WDR25, WARS1, ADAM17, USP6NL, IL17B, BZW2, ADAMTS3, EFHC1, ETS2, PRR14L, RBM25, ZNF836, FBXW11, MPP4, BTG1, ANKRD53, IFNAR1, CORO1C, BCL2L13, PTPN1, GTF2IRD2, EEF1A1, CSH2, ARHGAP8, APOL3,
TPGS1, TENM3, B4GALT3, TRIM22, TNFAIP3, GPRC5A, SLC10A6, TPK1, SLC45A4, FOXC1, MAPRE3, ZNF841, CITED4, FCGR1A, FTH1, GET4, RSRP1, SPAG9, KLRC3, KDM5C, PTPRE, SYNPO, PPARD, ACER3, GPR146,
SNX20, EPHB3, MRTFB, PAPPA2, ZNF641, SETD5, ELMO1, PELI1, CSKMT, C11orf98, NAF1, GBP4, EHD1, MAGEF1, OTUD4, FAP, EGFR, DSP, LYSMD4, PSG8, SNX13, MRPS23, HNRNPF, AMDHD2, LOC644090,
TNFSF10, C18orf21, MDM2, TAS2R10, CRTAM, PSMB2, SVOPL, PTBP1, GCM1, DPRX, ASPSCR1, CYP1B1, NUP153, INSL4, WASHC5, NSMCE2, DEPDC1B, SMAD5, ENPEP, RTN2, PPM1N, MS4A3, TUSC3, PTS, NAGLU,
TNF, IER3, FLOT1, ERP27, TGFB2, UPK1A, RAD23B, ACIN1, PPP1R36, ANKRD40CL, NEDD4L, CCKBR, EIF1, TACR3, HEXIM1, HACD2, RNF19B, RBBP7, FAM110A, TP63, VGLL3, SLC1A5, RNASE7, INSYN2A, ARHGAP35,
CTNNAL1, TMEM52B, RAPGEF1, NIBAN2, ADGRG4, NOL11, ICA1L, CDCA4, PLCD4, DEK, TMEM229B, PPM1L, SPINK4, PPP1R3D, GTF2H4, FAM217B, KRAS, FGD4, EIF3E, MIDEAS, SLC16A1, HSF5, TCF7L1, MTDH, ZBTB12,
TRA2B, EHMT2, C2, COMMD8, PPP1R14D, POGK, FZR1, SERPINB7, PSG7, PELO, ITGA1, TEDDM1, GDAP1, DNAJA1, APTX, PGK1, LYN, CXADR, HSPA2, TAF1D, BKGD, TMEM210, SPTLC2, LRRC26, GLRX5,
ZNF589, GATA6, SYNGR1, NFIL3, IRF2BP2, ZNF34, MTUS1, SRSF3, CSH1, KIT, PACSIN2, FGF1, PATJ, ABAT, PLPP3, C1orf74, GADD45A, ANKRD13A, TTC23L, PLAA, IFT74, PROSER1, NHLRC3, NF2, FSCN1,
TEX30, CD53, FREM2, TMEM256, ANTXRL, SLC7A1, SFRP1, RTN4, CHMP1B, MEST, TMEM178A, DISC1, ROBO1, ZBTB37, UBC, NID1, TMEM184B, RARS1, EDEM2, DOCK5, CD274, ATXN7, RHOH, ATP2B1, ADARB1,
RAP2B, C1QTNF7, BEST3, PPIL1, C6orf89, LUM, TAF6, PTPN3, CNPY4, TMEM14A, C10orf67, RASGRP3, GLDN, CYP19A1, OLR1, AMPD3, MSANTD3-TMEFF1, MCUB, CDC14A, CATSPERG, PSG1, JPT1, KRT18, PIK3C2A, ENTPD3,
DCSTAMP, KEL, JUND, CCR5, MRGPRX3, MICAL2, PNOC, CLIP4, SLC35A2, RBFOX2, DSG3, TLE3, INO80C, H3C3, H2BC3, SKP2, LMBRD2, NEDD9, SYCP2, STK3, OSR2, SYT8, EIF4A2, ITGAV, PDE10A,
SPAG17, ATP6AP2, SH2D4A, LHFPL6, KCTD12, NPHP1, ENPP6, ASF1B, SLC3A2, TUBB4B, NEU3, MFSD2A, ADAR, INPP4B, DUSP21, POLR1H, GLIS3, SLC2A14, CBL, FBXO42, HSD17B4, PTP4A1, SLC17A5, EGR1, NSFL1C,
ATP6V1E1, SFT2D2, SYT17, SRPK2, SIX1, MTF1, PDCD1LG2, NUS1, CALD1, TIAM2, DIAPH3, UNC5C, KIF27, CUX1, AHCYL1, NIT2, TRIM17, MTRNR2L1, H3-4, B2M, ZNF648, TXNRD1, ANXA2, ZBED8, STARD8,
LEPR, CDC14B, CAP2, ATG9B, ASAP2, ABCB8, RB1, LIMA1, ZC3H10, SYTL5, RPL41, CEP295NL, ADAP2, TMEM174, PLCE1, HOATZ, CENPH, BTG4, ITGB4, CD55, SLC35E1, ANK3, LARP1, DPP4, PCGF6,
GNRHR, PARP2, DENND2A, STS, GATA2, LEKR1, ANKRD30A, YWHAB, SPATA22, SLC4A8, GALNT6, PPP1R3B, DSTN, BFSP1, ZSWIM2, YY1AP1, ITGB8, DAP3, SETD4, MARCHF7, SERPINE2, OLFML1, SLC20A2, IL1A, SYT16,
GBE1, RPL13, CEP170B, PPP1R9A, FAM53B, CLTB, WT1, ANKRD31, CD276, BCAP29, ARHGEF35, SLC19A3, PLEKHM2, OR8S1, TEX2, MBNL3, MFSD12, DAP, IFNA7, GPC6, RIOX1, GNG10, TMC3, LIN9, PTTG1IP,
LAMTOR4, PPM1G, MYO1B, FBXW7, POLG2, TFAP2E, PRSS41, ATP1A1, MYBBP1A, GGT6, COPS7A, EDN1, CALM2, ATG14, ALDH3B2, HSPA5, ARL6IP5, STYXL1, GJA10, SQLE, PSPN, NEK10, PDK1, SECISBP2, PRXL2A,
FJX1, IL23R, KPNA4, IL34, H4C5, MYLIP, SYNE3, TLK1, ANXA3, MORC4, KRTAP2-2, KRT71, CYSLTR2, CXCR6, GTF2H2C_2, GTF2H2, GPATCH1, ADIPOQ, EXPH5, CREB1, CRACD, RPL24, MAP3K7CL, CREM, RIPOR1,
H2BC7, MAPK8, ECHDC1, ARHGAP45, ANXA1, MECR, CTSL, CRPPA, KLHL38, TP53BP2, SMYD2, NCAPG, MME, TMEM254, SLN, SFTPD, PPT1, ACSS1, IMPA2, RSU1, NEK1, OR6C65, TPM1, S1PR4, KRT37,
EDNRB, DLG1, TMEM214, SLC17A9, LDLR, KRT8, RUNX1, MAP2K3, ANAPC4, ALS2, ZPLD1, RHOB, ARHGAP31, TMSB4X, PKP2, NUDCD2, MYC, HMMR, PRPF38B, DNMT3A, ST7, GABARAPL1, UTP20, CEP43, SYCE2,
A2ML1, MED15, IQGAP1, EGLN2, BANK1, EIF3C, GGA2, GADD45B, PLS3, FAM131A, CTNNA1, MORC3, DIDO1, ADGRF3, PIP4P2, DCTD, ABCA1, GCK, CSGALNACT2, CD59, ACTB, PRPF40A, DDX59, ARL6IP6, ZNF444,
PSMA3, LMO7, ITPRIP, SLC4A11, HASPIN, ATP10B, RBX1, FAM107B, RECK, POLR3B, ZNF717, TGM2, SEH1L, MYO6, NCOA1, TET3, SLC12A2, KLF5, PTBP3, NLRP3, LOC112577592, GRHL3, FAM89A, ERVW-1, TTR,
POLD4, RRM2, FHDC1, RALBP1, ARHGEF3, TAP2, SNX27, PSMB8, SLC7A7, PPFIBP2, SGCB, VIT, USP38, SIT1, CUL7, BMAL1, FNIP2, EIF4A1, CBR1, ADGRF5, RARS2, ORC3, FLT1, FBXO32, YTHDF2,
MAP3K8, IFNA1, TMEM185B, LHCGR, CTPS1, RHPN2, NUP214, GCH1, TNFRSF12A, THOC6, SH3D19, HCFC1R1, BBS7, WASHC4, SLFN5, PGF, GUCA2B, FBL, ANKRD6, SH2D3A, PDCL, CAMK2D, ARIH2, ZC3H13, IFNGR2,
DOP1B, H4C11, FHL2, TGIF1, SCFD1, PHF20, OR5H14, FOS, XCR1, ETF1, WFS1, TOGARAM2, RNF43, TMEM239, PLS1, PIK3CA, HDAC9, C20orf141, BRIX1, BANP, ZNG1E, HEATR5B, GPATCH11, SYNM, RAN,
NRK, GTPBP4, CLEC1A, SEMA3C, ASPRV1, AP5B1, SLC31A1, FKBP15, GNPDA1, AMZ1, MAOA, ALG10, TAF9, RAD17, CRY1, AK6, MSRB3, GPR171, FLVCR2, RHOD, ZNF335, SAMTOR, PAPPA, PTGES, HAVCR1,
ENPP1, CNKSR1, CD2AP, PRKCZ, MTHFD1L, FOXO3, MPDZ, IRF2BPL, BCAR3, KYNU, KCNH2, HS3ST5, ENTPD1, EIF2B5, CYCS, AMN1, ZNF407, MSX2, EIF3F, VWA5A, KYAT1, HSPB3, CYFIP2, LYPD6B, LPP,
ENTPD7, CD2, TRAPPC14, CEP72, IFNAR2, PNKD, VWA3B, LOC100129484, C10orf90, ARHGEF5, ZNF90, SPATA13, LTB, SLC25A51, DRC8, DNM1L, PXN, HSD3B1, GALNT11, STAT1, SH3BP4, GAPDH, COL26A1, H4C12, CDK12
